xeroderma pigmentosum group D
Rattus norvegicus, Rat Genome Database disease ontology annotations

A xeroderma pigmentosum that has material basis in homozygous or compound heterozygous mutation in the excision repair gene ERCC2 on chromosome 19q13.

Identifier: DOID:0110845
Synonyms: xeroderma pigmentosum IV; xeroderma pigmentosum VIII; XP4; XP8; XPD; XPDC
Parent terms: is a xeroderma pigmentosum
Evidence codes: ISO sequence orthology; ISS sequence or structural similarity

Genes annotated directly (2):
- Ercc2 (ERCC excision repair 2, TFIIH core complex helicase subunit): ISO from CTD; ISO from OMIM; ISO from ClinVar PMID:11242112; 1 more
- Msh6 (mutS homolog 6): ISO from ClinVar PMID:25741868
